Organism: Homo sapiens
Source: Enrichr library CellMarker Augmented 2021
Set type: marker genes of a cell type
Resource: http://biocc.hrbmu.edu.cn/CellMarker/

Genes (34):
FCGR3B, GATA2, SPN, FCER1A, IL2RA, TLR6, ANPEP, CD33, TLR2, CD22, CD69, LAMP1, IL18R1, CD63, IL18RAP, CCR2, CD19, CCR3, C5AR1, ENPP3, TLR9, CD40LG, TLR1, CD38, IL5RA,
ICAM1, ITGAL, CD44, CD9, IL3RA, TLR4, FCGR3A, PTPRC, PTGDR2

Gene set: Basophil:Undefined
